Gene set: TG(20:4(8Z,11Z,14Z,17Z)/20:0/20:5(5Z,8Z,11Z,14Z,17Z))
Species: Homo sapiens
Database: Harmonizome dataset HMDB Metabolites of Enzymes
Link: http://www.hmdb.ca/metabolites/HMDB55557
Set type: metabolite
Association: protein-metabolite associations by manual literature curation
Measurement: association by literature curation

Genes (34):
- APOA1 (apolipoprotein A1)
- APOA4 (apolipoprotein A4)
- APOA5 (apolipoprotein A5)
- APOB (apolipoprotein B)
- APOC3 (apolipoprotein C3)
- APOE (apolipoprotein E)
- CD36 (CD36 molecule (CD36 blood group))
- CEL (carboxyl ester lipase)
- CES1 (carboxylesterase 1)
- CETP (cholesteryl ester transfer protein)
- CPT1A (carnitine palmitoyltransferase 1A)
- CPT1B (carnitine palmitoyltransferase 1B)
- CPT2 (carnitine palmitoyltransferase 2)
- DGAT1 (diacylglycerol O-acyltransferase 1)
- DGAT2 (diacylglycerol O-acyltransferase 2)
- LIPA (lipase A, lysosomal acid type)
- LIPC (lipase C, hepatic type)
- LIPE (lipase E, hormone sensitive type)
- LIPF (lipase F, gastric type)
- LIPG (lipase G, endothelial type)
- LPL (lipoprotein lipase)
- MGLL (monoglyceride lipase)
- MOGAT1 (monoacylglycerol O-acyltransferase 1)
- MOGAT2 (monoacylglycerol O-acyltransferase 2)
- MOGAT3 (monoacylglycerol O-acyltransferase 3)
- MTTP (microsomal triglyceride transfer protein)
- P4HB (prolyl 4-hydroxylase subunit beta)
- PLB1 (phospholipase B1)
- PNLIP (pancreatic lipase)
- PNLIPRP1 (pancreatic lipase related protein 1)
- PNLIPRP2 (pancreatic lipase related protein 2 (gene/pseudogene))
- PNPLA3 (patatin like domain 3, 1-acylglycerol-3-phosphate O-acyltransferase)
- PNPLA4 (patatin like domain 4, phospholipase and triacylglycerol lipase)
- SLC27A1 (solute carrier family 27 member 1)
